PMC7226813 F4
Homo sapiens, Enrichr library PFOCR Pathways 2023

Study: PMC7226813
Set type: genes read from a pathway figure of a published paper
Resource: https://pfocr.wikipathways.org/

Genes (10):
- CCN2 (cellular communication network factor 2)
- FOS (Fos proto-oncogene, AP-1 transcription factor subunit)
- IL6 (interleukin 6)
- JUN (Jun proto-oncogene, AP-1 transcription factor subunit)
- MMP1 (matrix metallopeptidase 1)
- MMP1A
- SMAD2 (SMAD family member 2)
- SMAD3 (SMAD family member 3)
- STAT3 (signal transducer and activator of transcription 3)
- TIMP1 (TIMP metallopeptidase inhibitor 1)
